Organism: Homo sapiens
Source: Harmonizome dataset DisGeNET Gene-Disease Associations
Set type: disease
Association: gene-disease associations curated from genetic association studies
Measurement: genetic association by data aggregation from genome-wide association and other genetic association studies

Genes (15):
- BMPR1B (bone morphogenetic protein receptor type 1B)
- CHSY1 (chondroitin sulfate synthase 1)
- FBLN1 (fibulin 1)
- FGFR3 (fibroblast growth factor receptor 3)
- FLNB (filamin B)
- GDF5 (growth differentiation factor 5)
- HOXD13 (homeobox D13)
- MAP3K7 (mitogen-activated protein kinase kinase kinase 7)
- MYH3 (myosin heavy chain 3)
- NOG (noggin)
- PAX3 (paired box 3)
- POR (cytochrome p450 oxidoreductase)
- RBM8A (RNA binding motif protein 8A)
- RECQL4 (RecQ like helicase 4)
- SALL4 (spalt like transcription factor 4)

Gene list: Carpal Synostosis
Synostosis (bony fusion) involving one or more bones of the carpus (scaphoid, lunate, triquetrum, trapezium, trapezoid, capitate, hamate, pisiform). (Human Phenotype Ontology, HP_0009702)
Link: https://www.disgenet.org/browser/0/1/0/C0431863
